# NEK7

Organism: Homo sapiens
Source: Harmonizome dataset Pathway Commons Protein-Protein Interactions
Set type: interacting protein
Association: protein-protein associations from low-throughput or high-throughput protein-protein interaction data
Measurement: association by data aggregation

NIMA-related kinase 7. NIMA-related kinases share high amino acid sequence identity with the gene product of the Aspergillus nidulans 'never in mitosis A' gene, which controls initiation of mitosis.[supplied by OMIM, Jul 2002] (NCBI Entrez Gene Database, 140609)

Genes (33):
- AAAS (aladin WD repeat nucleoporin)
- CHEK1 (checkpoint kinase 1)
- DYNLL1 (dynein light chain LC8-type 1)
- HNF4A (hepatocyte nuclear factor 4 alpha)
- NEK6 (NIMA related kinase 6)
- NEK9 (NIMA related kinase 9)
- NUP107 (nucleoporin 107)
- NUP133 (nucleoporin 133)
- NUP153 (nucleoporin 153)
- NUP155 (nucleoporin 155)
- NUP160 (nucleoporin 160)
- NUP188 (nucleoporin 188)
- NUP205 (nucleoporin 205)
- NUP210 (nucleoporin 210)
- NUP214 (nucleoporin 214)
- NUP35 (nucleoporin 35)
- NUP37 (nucleoporin 37)
- NUP42 (nucleoporin 42)
- NUP43 (nucleoporin 43)
- NUP50 (nucleoporin 50)
- NUP54 (nucleoporin 54)
- NUP58 (nucleoporin 58)
- NUP62 (nucleoporin 62)
- NUP85 (nucleoporin 85)
- NUP88 (nucleoporin 88)
- NUP93 (nucleoporin 93)
- NUP98 (nucleoporin 98 and 96 precursor)
- POM121 (POM121 transmembrane nucleoporin)
- RAE1 (ribonucleic acid export 1)
- RANBP2 (RAN binding protein 2)
- SEH1L (SEH1 like nucleoporin)
- TPR (translocated promoter region, nuclear basket protein)
- UBC (ubiquitin C)

Link: http://www.ncbi.nlm.nih.gov/gene/140609
